Organism: Homo sapiens
Source: Gene Ontology annotations
Aspect: cellular component
Evidence codes: EXP inferred from experiment; IBA biological aspect of ancestor; IDA direct assay; IEA electronic annotation; ISS sequence or structural similarity; TAS traceable author statement

Genes annotated directly (38):
- GPSM2 (G protein signaling modulator 2): located in, EXP PMID:26766442; IEA
- DVL1 (dishevelled segment polarity protein 1): located in, IDA PMID:20177058
- ATP1B1 (ATPase Na+/K+ transporting subunit beta 1): located in, IDA (part of epithelial cell; part of prostate gland) PMID:11193188
- ABCC1 (ATP binding cassette subfamily C member 1 (ABCC1 blood group)): located in, IDA (part of retinal pigment epithelial cell) PMID:31791063
- SNTA1 (syntrophin alpha 1): colocalizes with, TAS PMID:21164104
- GNA12 (G protein subunit alpha 12): located in, IDA PMID:15525651; IEA
- SCN5A (sodium voltage-gated channel alpha subunit 5): located in, TAS PMID:21164104; IEA
- ARL2 (ARF like GTPase 2): located in, ISS
- CDH1 (cadherin 1): located in, IDA PMID:16338932; IDA PMID:17620337
- RAB13 (RAB13, member RAS oncogene family): located in, IDA PMID:12058051
- ATP1A1 (ATPase Na+/K+ transporting subunit alpha 1): located in, IDA (part of epithelial cell; part of prostate gland; part of epithelial cell; part of renal convoluted tubule) PMID:11193188
- AXIN1 (axin 1): located in, IDA PMID:12072559
- ATP6V1B1 (ATPase H+ transporting V1 subunit B1): located in, IEA; ISS PMID:14585495
- CORO1C (coronin 1C): located in, IDA PMID:25074804
- SLC12A2 (solute carrier family 12 member 2): located in, IDA (part of colon epithelial cell; part of base of crypt of Lieberkuhn of large intestine; part of crypt of Lieberkuhn of colon) PMID:17478539
- EPCAM (epithelial cell adhesion molecule): is active in, IBA | located in, EXP PMID:15195135; IDA PMID:16054130; EXP PMID:19785009; IEA
- CTNNB1 (catenin beta 1): located in, IDA PMID:12072559; IDA (part of intestinal epithelial cell) PMID:22855531; IEA
- SLC26A5 (solute carrier family 26 member 5): located in, IDA PMID:12584604; IDA PMID:14553901; IEA
- ATP1B2 (ATPase Na+/K+ transporting subunit beta 2): located in, IDA (part of epithelial cell; part of prostate gland) PMID:11193188
- NKD2 (NKD inhibitor of Wnt signaling pathway 2): located in, IDA PMID:20177058
- MYO1C (myosin IC): located in, IDA PMID:9858156
- POPDC1 (popeye domain cAMP effector 1): located in, IDA PMID:16188940; IEA
- TBCD (tubulin folding cofactor D): is active in, IBA | located in, ISS; IEA
- APC (APC regulator of Wnt signaling pathway): located in, IDA PMID:12072559
- MTCL1 (microtubule crosslinking factor 1): is active in, IBA | located in, ISS; IEA
- MARK2 (microtubule affinity regulating kinase 2): located in, IDA PMID:23902687; IEA
- PPP2R1A (protein phosphatase 2 scaffold subunit Aalpha): located in, IDA (part of intestinal epithelial cell) PMID:15525651; IEA
- FGF13 (fibroblast growth factor 13): located in, IEA; ISS (part of regular ventricular cardiac myocyte) PMID:21817159
- ANK3 (ankyrin 3): located in, IDA (part of bronchial epithelial cell) PMID:14757759
- TACSTD2 (tumor associated calcium signal transducer 2): is active in, IBA | located in, ISS; IEA
- AKAP7 (A-kinase anchoring protein 7): located in, IDA PMID:10613906; IEA
- SLC16A3 (solute carrier family 16 member 3): located in, IDA (part of epithelial cell) PMID:26854723
- SLC26A7 (solute carrier family 26 member 7): located in, IDA PMID:31372509; IEA
- SLC22A1 (solute carrier family 22 member 1): located in, IDA PMID:16263091; IEA
- SLC16A1 (solute carrier family 16 member 1): located in, IDA (part of epithelial cell) PMID:26854723
- MYO1A (myosin IA): located in, IDA PMID:9858156; IEA
- DMD (dystrophin): colocalizes with, TAS PMID:21164104
- SLC6A9 (solute carrier family 6 member 9): located in, IDA (part of enterocyte) PMID:11159884

Genes annotated directly: located in, ISS; IEA (10):
TMEM114, CLDN18, SLC30A5, ANXA9, ANXA1, VANGL2, PTPRO, CEACAM1, PPL, NUMA1

Genes annotated directly: located in, IEA (24):
C1QTNF5, CLDN1, CLDN12, CLDN15, CLDN3, CLDN4, CLDN5, CLDN7, DLG1, DRD2, DSG1, DVL2, ERBB3, FZD3, GJA1, IQGAP1, IQGAP3, KCNB1, MPP4, MPP7, NSG1, PKD1, SPTAN1, VANGL1

GO term: lateral plasma membrane
The portion of the plasma membrane at the lateral side of the cell. In epithelial cells, lateral plasma membranes are on the sides of cells which lie at the interface of adjacent cells.
Identifier: GO:0016328
Parent terms: is a cellular anatomical structure; part of plasma membrane
